PD194563
Homo sapiens, Probes & Drugs

Targets (4):
- PUP1: inhibitor; covalent
- PSMB5 (proteasome 20S subunit beta 5): inhibitor; covalent
- PRE2: inhibitor; covalent
- PRE3: inhibitor; covalent
